# KRT13

Organism: Homo sapiens
Source: Harmonizome dataset Pathway Commons Protein-Protein Interactions
Set type: interacting protein
Association: protein-protein associations from low-throughput or high-throughput protein-protein interaction data
Measurement: association by data aggregation

keratin 13, type I. The protein encoded by this gene is a member of the keratin gene family. The keratins are intermediate filament proteins responsible for the structural integrity of epithelial cells and are subdivided into cytokeratins and hair keratins. Most of the type I cytokeratins consist of acidic proteins which are arranged in pairs of heterotypic keratin chains. This type I cytokeratin is paired with keratin 4 and expressed in the suprabasal layers of non-cornified stratified epithelia. Mutations in this gene and keratin 4 have been associated with the autosomal dominant disorder White Sponge Nevus. The type I cytokeratins are clustered in a region of chromosome 17q21.2. Alternative splicing of this gene results in multiple transcript variants; however, not all variants have been described. [provided by RefSeq, Jul 2008] (NCBI Entrez Gene Database, 3860)

Genes (1109):
AAK1, AAMP, ABCD3, ACACA, ACADM, ACAT1, ACOT8, ACOX1, ACTA2, ACTB, ACTBL2, ACTL6A, ACTN1, ACTN4, ADRA1B, AGA, AGL, AGO1, AGO2, AGO3, AGRN, AHCY, AHNAK, AHSA1, AHSG,
AIFM1, AIMP1, AIMP2, ALB, ALDH1B1, ALDH2, ALDH3A2, ALDH9A1, ALDOC, ALYREF, AMPD1, AMPD3, ANAPC1, ANK2, ANKFY1, ANP32A, ANXA1, ANXA2, ANXA4, ANXA7, AP1M1, AP2A1, AP2B1, AP2M1, AP4E1,
APC, APOA1, APOA2, APOA4, APOB, APOBEC3B, APOC1, APOC2, APOC3, APOE, ARF1, ARFGEF2, ARG1, ASAH1, ATG16L1, ATG3, ATG4A, ATG4B, ATG7, ATM, ATP1A1, ATP1A2, ATP2A2, ATP5F1A, ATP5F1B,
ATP5F1C, ATP5MG, ATP5PO, ATP6V1G2, AURKA, AURKB, AZGP1, AZI2, BAG4, BCAP31, BCAS2, BCKDHA, BCL2L2-PABPN1, BEND5, BMP2K, BRIX1, BUB3, C18orf32, C1QBP, C4A, C8orf33, CABLES1, CACNA1I, CAD, CALCOCO2,
CALML5, CALR, CAMK1D, CAMK2D, CAMK2G, CAMKK2, CAMTA1, CAND1, CANX, CAPRIN1, CAPZB, CARM1, CAT, CAVIN1, CBR3, CBS, CCNT1, CCT2, CCT3, CCT4, CCT5, CCT6A, CCT7, CCT8, CDC45,
CDC5L, CDCP1, CDK3, CDK4, CDSN, CEP44, CFB, CFD, CFH, CFL1, CHD4, CHKB, CHLSN, CHMP2A, CHTOP, CIRBP, CIZ1, CKAP4, CKB, CLCA2, CLIC1, CLINT1, CLTC, CLTCL1, CNN3,
CNOT1, COA6, COL8A1, COPA, COPB1, COPB2, COPE, COPS5, CORO1C, COXFA4, CPAP, CPSF1, CPSF6, CRB1, CRKL, CROT, CSE1L, CSNK2A1, CSNK2A2, CST3, CSTA, CSTB, CTPS1, CTSA, CTSD,
CUL1, CUL2, CUL3, CUL4B, CUL5, CUL9, CYP2C8, CYP4Z2P, DAP3, DARS1, DAZAP1, DCD, DDB1, DDOST, DDR1, DDX1, DDX17, DDX20, DDX21, DDX24, DDX27, DDX3X, DDX41, DDX5, DENND3,
DERL1, DGAT2L7P, DGKG, DHX15, DHX30, DHX36, DHX57, DHX8, DHX9, DICER1, DKC1, DLAT, DLD, DLST, DMD, DNAAF4, DNAJA1, DNAJA2, DNAJB1, DNAJC10, DNAJC13, DNAJC7, DOCK7, DOK1, DOK7,
DPF2, DSC1, DSC2, DSG1, DSG4, DSP, DST, DUT, DYNC1H1, DYNC1I2, DYNC1LI1, DYNC1LI2, DYNLL1, EBNA1BP2, ECH1, ECPAS, EEA1, EEF1A1, EEF1A2, EEF1B2, EEF1D, EEF1G, EEF2, EFTUD2, EGFR,
EIF2AK2, EIF3A, EIF3B, EIF3C, EIF3D, EIF3E, EIF3F, EIF3G, EIF3H, EIF3I, EIF3L, EIF4A1, EIF4G1, EIF5A, EIF5A2, EIF6, ELAVL1, ENO1, ENO2, EPDR1, EPPK1, EPRS1, ERH, ETF1, EWSR1,
EXOC6, EXOSC1, EXOSC10, EXOSC2, EXOSC3, EXOSC4, EXOSC9, EZR, F2, F7, F8, FAM120A, FAM91A1, FASN, FAU, FBL, FBXO22, FER, FGA, FLCN, FLG, FLG2, FLII, FLNA, FLNB,
FLNC, FN1, FNIP1, FOXK1, FOXK2, FTO, FTSJ3, FUS, FYCO1, G3BP1, G3BP2, GABARAP, GABARAPL1, GABARAPL2, GABBR1, GAK, GANAB, GAPDH, GAR1, GARIN5B, GARS1, GART, GCN1, GEMIN4, GEMIN5,
GFAP, GGH, GJC2, GLA, GLO1, GM2A, GMDS, GMPPA, GMPS, GNL3, GOLGA2, GOLGB1, GPC4, GPC6, GPI, GPRC5A, GRAP2, GRB2, GRSF1, GRWD1, GSK3A, GSK3B, GSN, GSTP1, GTF2I,
GTF3C3, GTPBP4, GUCY2F, GYG1, GYS1, H1-0, H1-1, H1-10, H1-2, H2AC4, H2AZ2, H2BC13, H2BC21, H4C6, HACD3, HADHA, HADHB, HAT1, HBA2, HDAC1, HDAC6, HEBP1, HERC2, HLA-B, HMGB1,
HNRNPA0, HNRNPA1, HNRNPA2B1, HNRNPA3, HNRNPAB, HNRNPC, HNRNPCL1, HNRNPD, HNRNPDL, HNRNPF, HNRNPH1, HNRNPH2, HNRNPH3, HNRNPK, HNRNPL, HNRNPM, HNRNPR, HNRNPU, HNRNPUL1, HNRNPUL2, HP, HP1BP3, HPRT1, HPX, HRNR,
HSD17B10, HSD17B4, HSDL2, HSP90AA1, HSP90AA2P, HSP90AB1, HSP90AB2P, HSP90B1, HSPA1B, HSPA1L, HSPA4, HSPA4L, HSPA5, HSPA6, HSPA7, HSPA8, HSPA9, HSPB1, HSPD1, HSPE1, HSPH1, HTATSF1, HUWE1, HYOU1, IARS1,
IDS, IGDCC4, IGF2BP1, IGF2BP2, IGF2BP3, IGHG1, IGHG2, IGHM, IGKC, IGKV1-5, IKBKE, ILF2, ILF3, IMPDH2, IPO5, IPO7, IQCB1, IQGAP1, IQGAP2, IQSEC1, IRGQ, IRS4, ITGA2, ITGB4, ITGB5,
ITIH1, JARID2, JUP, KARS1, KBTBD6, KCNH2, KCNMA1, KEAP1, KHDRBS1, KHSRP, KIAA0232, KLB, KLHL12, KLK3, KPNA2, KPNB1, KRT1, KRT10, KRT14, KRT15, KRT16, KRT17, KRT18, KRT19, KRT2,
KRT24, KRT27, KRT3, KRT31, KRT33B, KRT35, KRT4, KRT5, KRT6A, KRT6B, KRT6C, KRT7, KRT71, KRT73, KRT75, KRT76, KRT77, KRT78, KRT8, KRT80, KRT82, KRT85, KRT9, KTN1, KYAT3,
LAMB2, LANCL1, LARP1, LARP4B, LARS1, LAT, LDB3, LDHA, LETM2, LGALS3BP, LGALS7B, LGMN, LIMA1, LIN7A, LLGL1, LMNA, LRRC15, LRRC47, LSM2, LTV1, LUC7L2, LYAR, LYZ, MAP1A, MAP1B,
MAP1LC3A, MAP1LC3B, MAP1S, MAP3K11, MAP4, MAP7D1, MAPK14, MAPK8, MARK1, MARK2, MARK3, MARK4, MARS1, MAT2A, MATR3, MCCC2, MCM3, MCM5, MDH2, MDN1, MELK, MET, MIA2, MIF, MLEC,
MMP2, MOV10, MPP2, MRE11, MRPS11, MRPS14, MRPS22, MSH6, MTAP, MTHFD1, MTHFD1L, MTPN, MTREX, MVP, MYBBP1A, MYCBP2, MYH9, MYL4, MYL6, MYLK3, MYO1B, NACA, NAP1L1, NAP1L4, NAT10,
NBR1, NCBP1, NCOA3, NCOA5, NCOA7, NEDD4, NEDD8, NEK1, NEK9, NFKB1, NIF3L1, NIP7, NIPSNAP1, NIPSNAP2, NKRF, NLRC4, NME1, NOC3L, NOM1, NONO, NOP2, NPHS1, NPM1, NQO2, NSMAF,
NSUN2, NUAK1, NUCLEOLIN, NUDT1, NUDT16L1, NUDT21, NUMA1, NUP210, NUP214, NUP88, NXF1, OAT, OBSL1, OR2T6, OR3A2, OR8D2, P4HB, PABPC1, PABPC4, PABPN1, PACS1, PAICS, PAIP2, PALB2, PCBD1,
PCBP1, PCBP2, PCDH1, PCED1B, PCMT1, PCNA, PDCD6, PDCD6IP, PDE4B, PDHB, PDIA3, PDIA4, PDIA6, PDPK1, PDXK, PDZRN4, PEBP1, PEF1, PEG3, PF4V1, PFKP, PFN1, PFN2, PGAM2, PGK1,
PHB1, PHB2, PHC3, PHGDH, PIGK, PIM1, PIP, PKM, PKN1, PKN2, PKP1, PLA2G4F, PLAG1, PLEC, PLOD1, PLOD3, PLRG1, PLS3, POF1B, POFUT2, POLR1A, POLR1C, POLR2A, POLR2E, PPA1,
PPBP, PPIA, PPL, PPP1CC, PPP2CA, PPP2R1A, PPP2R2B, PPP3CB, PRDX1, PRDX2, PRDX3, PRDX4, PRDX6, PRH2, PRKAA1, PRKAA2, PRKAB1, PRKAB2, PRKACA, PRKAG1, PRKAG2, PRKAR2A, PRKCA, PRKCD, PRKCI,
PRKCSH, PRKCZ, PRKDC, PRMT1, PRMT5, PRPF19, PRPF38B, PRPF39, PRPF4, PRPF6, PRPF8, PRPH, PRRC2C, PRSS3, PRSS3P2, PSMA2, PSMA4, PSMA6, PSMA7, PSMB1, PSMB2, PSMB4, PSMB5, PSMC1, PSMC2,
PSMC3, PSMC4, PSMC5, PSMC6, PSMD1, PSMD11, PSMD12, PSMD13, PSMD2, PSMD3, PSMD4, PSME3, PSPC1, PTBP1, PTK2B, PUF60, PURA, PWP1, PYGL, QARS, QPCT, QTRT2, RAB11FIP5, RAB15, RAB1A,
RAB33B, RAB39A, RAB3GAP2, RAB7A, RACK1, RAD50, RAE1, RAN, RANBP2, RANBP3, RANBP6, RANGAP1, RARS1, RASSF1, RASSF5, RBBP4, RBBP6, RBBP7, RBM12B, RBM14, RBM15, RBM15B, RBM22, RBM28, RBM3,
RBM34, RBM39, RBM4B, RBMX, RBMXL2, RCBTB1, RCC2, RCN2, RDX, RESF1, RFC1, RFC2, RFC4, RFC5, RLF, RNMT, RNPS1, RO60, RPF2, RPL10, RPL10A, RPL10L, RPL11, RPL12, RPL13,
RPL13A, RPL14, RPL15, RPL17, RPL18, RPL18A, RPL19, RPL21, RPL22, RPL23, RPL23A, RPL24, RPL26L1, RPL27, RPL27A, RPL28, RPL3, RPL30, RPL31, RPL34, RPL35A, RPL36, RPL37A, RPL38, RPL4,
RPL5, RPL6, RPL7, RPL7A, RPL7L1, RPL8, RPLP0, RPLP1, RPLP2, RPN1, RPN2, RPS10, RPS11, RPS12, RPS13, RPS14, RPS15A, RPS16, RPS17, RPS18, RPS19, RPS2, RPS20, RPS21, RPS23,
RPS24, RPS25, RPS26, RPS27, RPS28, RPS29, RPS3, RPS3A, RPS4X, RPS5, RPS6, RPS6KA1, RPS6KA3, RPS6KA4, RPS6KA6, RPS7, RPS8, RPS9, RPSA, RPTN, RRBP1, RRP1, RRS1, RSL1D1, RTCB,
RTRAF, RUVBL1, RUVBL2, RYR2, S100A11, S100A16, S100A8, S100A9, SACK1H, SACS, SAFB, SAFB2, SAMHD1, SCAF1, SCN5A, SDHA, SDHB, SEC23A, SEC23B, SEC24A, SEC24B, SEC24C, SEC61A1, SERBP1, SERPINB12,
SERPINB13, SERPINB2, SERPINB3, SERPINB4, SERPING1, SERPINH1, SET, SETX, SF3A1, SF3B1, SF3B2, SF3B3, SF3B4, SFN, SFPQ, SGO2, SGPL1, SH3BP5, SHC1, SHMT1, SIK2, SIK3, SLA2, SLC16A1, SLC1A5,
SLC25A13, SLC25A3, SLC25A5, SLC25A6, SLC9A8, SLK, SMARCA4, SMARCB1, SMARCC1, SMARCC2, SMC1A, SMC2, SMC4, SNRNP200, SNRNP27, SNRNP40, SNRNP70, SNRPA, SNRPA1, SNRPB, SNRPB2, SNRPC, SNRPD1, SNRPD2, SNRPD3,
SNRPE, SNRPF, SNRPG, SORBS3, SPAST, SPATA31A7, SPR, SPTAN1, SPTBN1, SQSTM1, SRP14, SRP9, SRPK1, SRPX, SRRM2, SRRT, SRSF1, SRSF10, SRSF11, SRSF2, SRSF3, SRSF4, SRSF5, SRSF7, SRSF9,
SSB, SSBP1, SSR4, ST13, STAU1, STBD1, STIP1, STK10, STK3, STK33, STK4, STRAP, STRBP, SUB1, SUPT16H, SURF4, SYK, SYNCRIP, TAF15, TAGLN2, TANK, TARDBP, TBC1D15, TBC1D2B, TBK1,
TBKBP1, TCP1, TECR, TEFM, TENM3, TEX10, TF, TFG, TGM1, TGM3, THOC2, THOC6, THRAP3, TIA1, TIAL1, TIAM1, TIMM50, TLN2, TMC1, TMED10, TMED2, TMED9, TMEM160, TNIK, TNK1,
TNK2, TNPO1, TNRC6B, TOP1, TP53BP1, TPI1, TPR, TRA2A, TRAP1, TRAPPC11, TRIM21, TRIM28, TRIM41, TRIM45, TSC22D1, TSLIG3A, TSR1, TSR2, TTBK2, TTN, TTPAL, TTR, TUBA1B, TUBA1C, TUBA3C,
TUBA4A, TUBB, TUBB1, TUBB2A, TUBB3, TUBB4B, TUFM, TUT4, TXN, U2AF1, U2AF2, U2SURP, UBA5, UBA52, UBC, UBE2L3, ULK3, UNC80, UPF1, UTRN, VCP, VDAC2, VIM, VSIG8, VTN,
WBP2, WDFY3, WDR11, WDR45B, WDR48, WDR5, WDR62, WDR77, XPNPEP3, XPO1, XRCC5, XRCC6, XRN2, YAE1, YBEY, YBX1, YBX3, YLPM1, YTHDC2, YTHDF2, YWHAB, YWHAE, YWHAG, YWHAQ, YWHAZ,
ZC3H4, ZC3HAV1L, ZCCHC8, ZNF207, ZNF232, ZNF292, ZNF326, ZNF510, ZNF638

Link: http://www.ncbi.nlm.nih.gov/gene/3860
